Organism: Homo sapiens
Source: Harmonizome dataset DisGeNET Gene-Disease Associations
Set type: disease
Association: gene-disease associations curated from genetic association studies
Measurement: genetic association by data aggregation from genome-wide association and other genetic association studies

Genes (32):
IL17A, IL1B, BMP2, HLA-C, CD74, ACAN, MEFV, HLA-B, WDHD1, IL23R, CREB3L1, CRP, HLA-DPB1, CD68, SOST, ACR, RYR1, RBM45, HLA-DRB1, HLA-A, CD37, TNF, BMP7, POMC, CRYGD,
IL1A, VEGFA, VCAN, SMUG1, DKK1, CDAN1, NOD2

Set: Sacroiliitis
Link: https://www.disgenet.org/browser/0/1/0/C0574960
